Autosomal dominant spastic paraplegia type 9B
Homo sapiens, Orphanet rare diseases and associated genes

A rare predominantly pure hereditary spastic paraplegia characterized by juvenile or adult onset of slowly progressive spastic paraparesis, gait disturbances, and increased tendon reflexes. Additional variable manifestations include pes cavus, dysarthria, sensory impairment, and urinary symptoms. Cognition is normal.

Identifier: ORPHA:447757
Parent terms: is a Pure or complex autosomal dominant spastic paraplegia

Associated genes (1):
- ALDH18A1 (aldehyde dehydrogenase 18 family member A1): disease-causing germline mutation(s) (loss of function), PMID:26026163
